Organism: Homo sapiens
Source: Rat Genome Database disease ontology annotations
Evidence codes: IAGP association of genotype and phenotype

Genes annotated directly (1):
- NR4A2 (nuclear receptor subfamily 4 group A member 2): IAGP from ClinVar; IAGP from OMIM; IAGP from ClinVar PMID:23066323; 4 more

Disease: INTELLECTUAL DEVELOPMENTAL DISORDER WITH LANGUAGE IMPAIRMENT AND EARLY-ONSET DOPA-RESPONSIVE DYSTONIA-PARKINSONISM
This disease is a neurodevelopmental disorder characterized by global developmental delay affecting motor, cognitive, and speech domains apparent in early childhood or infancy. Most patients also show movement abnormalities, often hypotonia early in the disease course with later development of dopa-responsive dystonia or parkinsonism
Identifier: DOID:9006288
Synonyms: IDLDP; NR4A2-RELATED CONDITION
Parent terms: is a early-onset Parkinson's disease; is a intellectual disability; is a Language Development Disorders
